glutathione hydrolase activity (GO:0036374)
Homo sapiens, miEAA, GO Annotations indirect mature

microRNAs (10):
hsa-miR-140-3p, hsa-miR-6829-3p, hsa-miR-331-3p, hsa-miR-346, hsa-miR-6511a-3p, hsa-miR-335-5p, hsa-miR-4650-5p, hsa-miR-6511b-3p, hsa-miR-197-3p, hsa-miR-6791-3p
